Organism: Homo sapiens
Source: miEAA, miRWalk GO mature

microRNAs (24):
hsa-miR-204-5p, hsa-miR-21-5p, hsa-miR-124-3p, hsa-miR-372-3p, hsa-miR-19b-3p, hsa-miR-93-5p, hsa-miR-18a-5p, hsa-miR-19a-3p, hsa-miR-615-3p, hsa-miR-92a-3p, hsa-miR-20a-5p, hsa-miR-16-5p, hsa-miR-590-5p, hsa-miR-26a-5p, hsa-let-7b-5p, hsa-miR-335-5p, hsa-miR-302b-3p, hsa-miR-30a-5p, hsa-miR-181a-5p, hsa-miR-17-5p, hsa-miR-101-3p, hsa-miR-193b-3p, hsa-miR-130b-3p, hsa-miR-30e-3p

microRNA set: GO0005539 glycosaminoglycan binding
